potassium:proton symporter activity
Candida tropicalis MYA-3404, Gene Ontology annotations

Enables the transfer of a solute or solutes from one side of a membrane to the other according to the reaction: K+(out) + H+(out) = K+(in) + H+(in).

Identifier: GO:0015387
Synonyms: potassium:hydrogen symporter activity
Parent terms: is a potassium ion transmembrane transporter activity; is a solute:proton symporter activity
Aspect: molecular function
Evidence codes: IEA electronic annotation

Genes annotated directly (1):
- HAK1 (Hak1p): enables, IEA
